mmu-miR-384-3p
Mus musculus, DIANA-TarBase v9

Targets supported by HITS-CLIP (3):
Chmp1b, Rad18, Spcs3
